GO term: catechol-containing compound metabolic process
Species: Candida albicans SC5314
Database: Gene Ontology annotations
Description: The chemical reactions and pathways involving a compound containing a pyrocatechol (1,2-benzenediol) nucleus or substituent.
Identifier: GO:0009712
Parent terms: is a phenol-containing compound metabolic process
Child terms with annotated genes: catechol-containing compound catabolic process (1)
Aspect: biological process
Evidence codes: IEA electronic annotation

Genes annotated directly (1):
- CAALFM_C207250CA (uncharacterized protein): acts upstream of or within, IEA

Further genes annotated to more specific terms (1):
HQD2
